copi-coated vesicle membrane
Homo sapiens, Harmonizome dataset COMPARTMENTS Text-mining Protein Localization Evidence Scores

The lipid bilayer surrounding a COPI-coated vesicle. (Gene Ontology, GO_0030663)

Set type: cellular component
Association: protein-cellular component associations from automated text-mining of biomedical literature
Measurement: association by text-mining

Genes (145):
- ARF1 (ARF GTPase 1)
- COPE (coat protein complex I subunit epsilon)
- COPB2 (coat protein complex I subunit beta 2)
- ARFGAP2 (ARF GTPase activating protein 2)
- CDKN2A (cyclin dependent kinase inhibitor 2A)
- COPA (coat protein complex I subunit alpha)
- ARF3 (ARF GTPase 3)
- ARFGAP3 (ARF GTPase activating protein 3)
- RAB1B (RAB1B, member RAS oncogene family)
- COPB1 (coat protein complex I subunit beta 1)
- RAP2B (RAP2B, member of RAS oncogene family)
- SAR1A (secretion associated Ras related GTPase 1A)
- SEC24D (SEC24 homolog D, COPII component)
- COPG2 (coat protein complex I subunit gamma 2)
- COPZ2 (coat protein complex I subunit zeta 2)
- GOLPH3 (golgi phosphoprotein 3)
- ANXA4 (annexin A4)
- ARF4 (ARF GTPase 4)
- BATF2 (basic leucine zipper ATF-like transcription factor 2)
- ARFIP1 (ARF interacting protein 1)
- CYTH1 (cytohesin 1)
- TMED2 (transmembrane p24 trafficking protein 2)
- COPZ1 (coat protein complex I subunit zeta 1)
- SLC35F1 (solute carrier family 35 member F1)
- STPG1 (sperm tail PG-rich repeat containing 1)
- ASAP1 (ArfGAP with SH3 domain, ankyrin repeat and PH domain 1)
- SEC13 (SEC13 homolog, nuclear pore and COPII component)
- KDELR1 (KDEL endoplasmic reticulum protein retention receptor 1)
- RAB2A (RAB2A, member RAS oncogene family)
- LMAN1 (lectin, mannose binding 1)
- KCNK3 (potassium two pore domain channel subfamily K member 3)
- SEC24B (SEC24 homolog B, COPII component)
- SCYL1 (SCY1 like pseudokinase 1)
- NSF (N-ethylmaleimide sensitive factor, vesicle fusing ATPase)
- PLD1 (phospholipase D1)
- PEX11B (peroxisomal biogenesis factor 11 beta)
- ARF5 (ARF GTPase 5)
- ARCN1 (archain 1 coat protein complex I subunit delta)
- SEH1L (SEH1 like nucleoporin)
- SEC24C (SEC24 homolog C, COPII component)
- NUP85 (nucleoporin 85)
- SEC23A (SEC23 homolog A, COPII component)
- GPR15 (G protein-coupled receptor 15)
- TMED10 (transmembrane p24 trafficking protein 10)
- ADAR (adenosine deaminase RNA specific)
- LMAN2 (lectin, mannose binding 2)
- NCDN (neurochondrin)
- PI4KA (phosphatidylinositol 4-kinase alpha)
- MIA2 (MIA SH3 domain ER export factor 2)
- AZIN1 (antizyme inhibitor 1)
- CAPN8 (calpain 8)
- KCNK9 (potassium two pore domain channel subfamily K member 9)
- RAB1A (RAB1A, member RAS oncogene family)
- NUP133 (nucleoporin 133)
- ARF6 (ARF GTPase 6)
- PDE4C (phosphodiesterase 4C)
- AGAP1 (ArfGAP with GTPase domain, ankyrin repeat and PH domain 1)
- GCNT1 (glucosaminyl (N-acetyl) transferase 1)
- WDR36 (WD repeat domain 36)
- DNAJA2 (DnaJ heat shock protein family (Hsp40) member A2)
- NUP37 (nucleoporin 37)
- ARAP1 (ArfGAP with RhoGAP domain, ankyrin repeat and PH domain 1)
- HELB (DNA helicase B)
- KLC2 (kinesin light chain 2)
- ST6GAL1 (ST6 beta-galactoside alpha-2,6-sialyltransferase 1)
- COPG1 (coat protein complex I subunit gamma 1)
- CDC42 (cell division cycle 42)
- CDK13 (cyclin dependent kinase 13)
- FLNB (filamin B)
- RDH5 (retinol dehydrogenase 5)
- MIA3 (MIA SH3 domain ER export factor 3)
- AP2S1 (adaptor related protein complex 2 subunit sigma 1)
- PLIN3 (perilipin 3)
- AP1S1 (adaptor related protein complex 1 subunit sigma 1)
- SSX2IP (SSX family member 2 interacting protein)
- RFK (riboflavin kinase)
- NUP107 (nucleoporin 107)
- NAPG (NSF attachment protein gamma)
- TGOLN2 (trans-golgi network protein 2)
- ARFRP1 (ARF related protein 1)
- EDF1 (endothelial differentiation related factor 1)
- KLC3 (kinesin light chain 3)
- VAMP7 (vesicle associated membrane protein 7)
- STX17 (syntaxin 17)
- MAP9 (microtubule associated protein 9)
- PNPLA2 (patatin like domain 2, triacylglycerol lipase)
- BET1 (Bet1 golgi vesicular membrane trafficking protein)
- SCFD1 (sec1 family domain containing 1)
- TRIM32 (tripartite motif containing 32)
- RGS19 (regulator of G protein signaling 19)
- DBNL (drebrin like)
- PMP2 (peripheral myelin protein 2)
- BICD2 (BICD cargo adaptor 2)
- GOSR2 (golgi SNAP receptor complex member 2)
- RACK1 (receptor for activated C kinase 1)
- TAP1 (transporter 1, ATP binding cassette subfamily B member)
- ACE (angiotensin I converting enzyme)
- DBN1 (drebrin 1)
- RPL19 (ribosomal protein L19)
- PDE4B (phosphodiesterase 4B)
- DRD3 (dopamine receptor D3)
- KIF5C (kinesin family member 5C)
- GOLGA3 (golgin A3)
- TAPBP (TAP binding protein)
- DMRT1 (doublesex and mab-3 related transcription factor 1)
- SCG3 (secretogranin III)
- SLC25A17 (solute carrier family 25 member 17)
- RAB6A (RAB6A, member RAS oncogene family)
- PLIN2 (perilipin 2)
- NUP153 (nucleoporin 153)
- AHRR (aryl hydrocarbon receptor repressor)
- CDK5R1 (cyclin dependent kinase 5 regulatory subunit 1)
- MRM2 (mitochondrial rRNA methyltransferase 2)
- CAND1 (cullin associated and neddylation dissociated 1)
- RER1 (retention in endoplasmic reticulum sorting receptor 1)
- GCNT4 (glucosaminyl (N-acetyl) transferase 4)
- SCARF1 (scavenger receptor class F member 1)
- PGAM2 (phosphoglycerate mutase 2)
- NCS1 (neuronal calcium sensor 1)
- MRS2 (magnesium transporter MRS2)
- RAB13 (RAB13, member RAS oncogene family)
- SREBF2 (sterol regulatory element binding transcription factor 2)
- PDE4D (phosphodiesterase 4D)
- ARHGAP21 (Rho GTPase activating protein 21)
- RASD1 (ras related dexamethasone induced 1)
- TFR2 (transferrin receptor 2)
- CANX (calnexin)
- VAMP2 (vesicle associated membrane protein 2)
- BICD1 (BICD cargo adaptor 1)
- CCNE1 (cyclin E1)
- FOXL2 (forkhead box L2)
- BPGM (bisphosphoglycerate mutase)
- PGAM1 (phosphoglycerate mutase 1)
- ERP29 (endoplasmic reticulum protein 29)
- KLRC3 (killer cell lectin like receptor C3)
- SLC6A4 (solute carrier family 6 member 4)
- FIG4 (FIG4 phosphoinositide 5-phosphatase)
- GCNT2 (glucosaminyl (N-acetyl) transferase 2 (I blood group))
- PEX3 (peroxisomal biogenesis factor 3)
- TPPP (tubulin polymerization promoting protein)
- SLC25A3 (solute carrier family 25 member 3)
- OCRL (OCRL inositol polyphosphate-5-phosphatase)
- NPEPPS (aminopeptidase puromycin sensitive)
- SCAP (SREBF chaperone)
- PLCB1 (phospholipase C beta 1)
